GO term: tryptophan transport
Species: Rattus norvegicus
Database: Gene Ontology annotations
Description: The directed movement of tryptophan, 2-amino-3-(1H-indol-3-yl)propanoic acid, into, out of or within a cell, or between cells, by means of some agent such as a transporter or pore.
Identifier: GO:0015827
Parent terms: is a amino acid transport; is a aromatic amino acid transport
Child terms with annotated genes: L-tryptophan transmembrane transport (1)
Aspect: biological process
Evidence codes: IDA direct assay; IEA electronic annotation; ISO sequence orthology; ISS sequence or structural similarity

Genes annotated directly (7):
- Slco3a1 (solute carrier organic anion transporter family, member 3a1): involved in, ISS; ISO
- Slc36a4 (solute carrier family 36 member 4): involved in, ISO
- Ace2 (angiotensin converting enzyme 2): involved in, IEA; ISO
- Slc16a10 (solute carrier family 16 member 10): involved in, IEA
- Slc7a8 (solute carrier family 7 member 8): involved in, IEA; ISO
- Slc3a2 (solute carrier family 3 member 2): involved in, IDA PMID:10049700; IDA PMID:12614332; ISS; ISO
- Slc7a5 (solute carrier family 7 member 5): involved in, IDA PMID:12614332; IEA; ISO
